Relations of Homo sapiens RPS10-NUDT3 in curated interaction databases, through Pathway Commons

RPS10-NUDT3 interacts with FKBP4 (BioGRID) [PMID 25036637]; HNRNPH1 (BioGRID) [PMID 26760575]; RIN3 (BioGRID) [PMID 32552912]; TRIM25 (BioGRID) [PMID 29117863]; TRIM37 (BioGRID) [PMID 33194618]; TRIM67 (BioGRID) [PMID 36215168].